Set: Mycetoma
Species: Homo sapiens
Database: Enrichr library Rare Diseases GeneRIF Gene Lists
Set type: genes associated with a disease
Resource: https://www.ncbi.nlm.nih.gov/gene/about-generif

Genes (14):
CCL5, CHIT1, COMT, CR1, CXCL8, CXCR2, CYP17A1, CYP19A1, CYP1B1, HSD3B1, IL10, MMP9, NOS2, THBS4
